# sieve element differentiation

Organism: Arabidopsis thaliana
Source: Gene Ontology annotations
Aspect: biological process
Evidence codes: IGI genetic interaction; IMP mutant phenotype

The process whereby a relatively unspecialized cell acquires specialized features of a sieve element.

Genes annotated directly (3):
- NAC045 (NAC domain containing protein 45): acts upstream of or within, IMP PMID:25081480
- AT3G15380 (Plasma-membrane choline transporter family protein): acts upstream of or within, IMP PMID:25008948
- NAC086 (NAC domain containing protein 86): acts upstream of or within, IGI with NAC045 PMID:25081480

Further genes annotated to more specific terms (2):
AT2G44830, BRX

Identifier: GO:0090603
Parent terms: is a cell differentiation
Child terms with annotated genes: sieve cell differentiation (2); sieve element enucleation (2)
